Disease: NEURODEVELOPMENTAL DISORDER WITH DYSTONIA AND SEIZURES
Species: Rattus norvegicus
Database: Rat Genome Database disease ontology annotations
Description: This disease is a severe autosomal recessive disorder characterized by hypotonia and dystonic posturing apparent from early infancy. Affected individuals show global developmental delay with inability to walk or speak and have profoundly impaired intellectual development, often with behavioral abnormalities.
Identifier: DOID:9003692
Synonyms: NEDDS
Parent terms: is a epilepsy; is a dystonia; is a Neurodevelopmental Disorders
Evidence codes: ISO sequence orthology

Genes annotated directly (1):
- Shq1 (SHQ1, H/ACA ribonucleoprotein assembly factor): ISO from OMIM; ISO from ClinVar PMID:25553844
